axonal neuropathy
Homo sapiens, Alliance of Genome Resources disease annotations

Identifier: DOID:7319
Parent terms: is a neuropathy
Child terms with annotated genes: infection-induced acute-onset axonal neuropathy (1); Giant Axonal Neuropathy (2); Autosomal Recessive Spinocerebellar Ataxia with Axonal Neuropathy (3)
Evidence codes: IAGP association of genotype and phenotype; IEA electronic annotation

Associated genes (3):
- MORC2 (MORC family CW-type zinc finger 2): implicated, IAGP
- AARS1 (alanyl-tRNA synthetase 1): implicated via orthology, IEA based on ALA1 (Sce)
- AARS2 (alanyl-tRNA synthetase 2, mitochondrial): implicated via orthology, IEA based on ALA1 (Sce)

Further genes annotated to more specific terms (6):
COA7 SETX TDP1 RCC1 DCAF8 GAN
